Organism: Caenorhabditis elegans
Source: WormEnrichr library GO Biological Process GeneRIF Predicted zscore
Set type: genes predicted for the term from their co-expression with genes already linked to it

Genes (199):
abts-3, acy-2, aex-3, amt-3, apa-2, arcp-1, B0198.3, bug-1, C03H5.6, C34F6.10, cab-1, camt-1, cbp-1, ccb-1, cdh-1, cdka-1, cest-19, cfi-1, cha-1, che-3, ckr-2, cla-1, clh-2, cls-3, cpna-5,
daf-2, daf-3, daf-5, daf-8, dgk-1, dgk-3, dgk-5, DH11.5, dip-2, dkf-2, dmsr-8, dnbp-1, dop-2, dop-5, dpy-21, dyn-1, eat-4, egl-10, egl-19, egl-2, egl-8, epg-5, F10E7.9, F28C1.3, F28E10.1,
F32B5.7, F39C12.1, F54G2.1, fmil-1, frm-1, frm-8, gap-1, gar-1, gar-2, gbb-1, gbb-2, gcy-28, gei-8, glc-3, gpa-7, gpcp-1, grk-2, H11E01.3, hda-4, hecd-1, hif-1, ida-1, ilcr-1, jac-1, jip-1,
jnk-1, K05F1.6, kcc-2, klp-4, kvs-3, lad-2, let-526, let-765, lev-10, lfi-1, lgc-56, lin-14, lin-59, lrk-1, lrp-2, lst-6, M02E1.1, madd-2, madd-4, magi-1, marc-5, max-1, mca-3, mfsd-6, mgl-2,
mgl-3, mig-38, mig-39, mpz-1, nca-2, ncx-4, nep-11, nhr-88, nlr-1, nrsn-1, nrx-1, nsf-1, nsy-1, olrn-1, pac-1, pde-1, pdfr-1, pezo-1, pitp-1, plc-1, pll-1, plx-1, plx-2, prhg-1, ptl-1,
ptp-1, ptp-3, qui-1, R10F2.5, rab-3, rbc-1, rbc-2, rbf-1, rgs-6, rhgf-1, rimb-1, rpi-2, rpm-1, rpy-1, sax-7, ser-3, set-16, sipa-1, slo-1, sma-9, spc-1, ssl-1, sul-2, syd-1, syg-1,
T04C9.1, T28D6.5, tax-6, tba-5, tbc-8, ten-1, tpa-1, trk-1, trp-2, tub-2, twk-2, twk-39, ubc-17, unc-10, unc-103, unc-104, unc-16, unc-2, unc-26, unc-31, unc-32, unc-33, unc-41, unc-44, unc-51,
unc-53, unc-64, unc-68, unc-7, unc-70, unc-73, unc-77, unc-79, unc-80, unc-9, vab-1, vps-50, W05H12.1, wdfy-3, Y106G6G.2, Y39G10AR.11, Y43F8C.3, Y50D7A.8, Y54G2A.26, Y64G10A.7, zfh-2, zfp-1, ZK721.3, zoo-1

Set: negative regulation of cytoplasmic transport (GO:1903650)
